GOBP_NUCLEOSIDE_MONOPHOSPHATE_METABOLIC_PROCESS
Mus musculus, MSigDB 2026.2.Mm, GO biological process

nucleoside monophosphate metabolic process

Exact source: GO:0009123

Members (76):
- Hddc2 (HD domain containing 2)
- Urah (urate (5-hydroxyiso-) hydrolase)
- Pals1 (protein associated with LIN7 1, MAGUK family member)
- Ak3 (adenylate kinase 3)
- Nt5c1a (5'-nucleotidase, cytosolic IA)
- Hprt1 (hypoxanthine phosphoribosyltransferase 1)
- Ampd3 (adenosine monophosphate deaminase 3)
- Upb1 (ureidopropionase, beta)
- Nme2 (NME/NM23 nucleoside diphosphate kinase 2)
- Prps1l3 (phosphoribosyl pyrophosphate synthetase 1-like 3)
- Adss2 (adenylosuccinate synthase 2)
- Upp1 (uridine phosphorylase 1)
- Paics (phosphoribosylaminoimidazole carboxylase, phosphoribosylaminoribosylaminoimidazole, succinocarboxamide synthetase)
- Nt5c (5',3'-nucleotidase, cytosolic)
- Nt5c1b (5'-nucleotidase, cytosolic IB)
- Umps (uridine monophosphate synthetase)
- Tk2 (thymidine kinase 2, mitochondrial)
- Gmps (guanine monophosphate synthetase)
- Nme1 (NME/NM23 nucleoside diphosphate kinase 1)
- Ak4 (adenylate kinase 4)
- Ampd2 (adenosine monophosphate deaminase 2)
- Uprt (uracil phosphoribosyltransferase)
- Pals2 (protein associated with LIN7 2, MAGUK family member)
- Shmt1 (serine hydroxymethyltransferase 1 (soluble))
- Dhodh (dihydroorotate dehydrogenase)
- Guk1 (guanylate kinase 1)
- Ada (adenosine deaminase)
- Uck1 (uridine-cytidine kinase 1)
- Xdh (xanthine dehydrogenase)
- Adk (adenosine kinase)
- Uox (urate oxidase)
- Upp2 (uridine phosphorylase 2)
- Tyms (thymidylate synthase)
- Gmpr2 (guanosine monophosphate reductase 2)
- Adss1 (adenylosuccinate synthase 1)
- Tk1 (thymidine kinase 1)
- Cad (carbamoyl-phosphate synthetase 2, aspartate transcarbamylase, and dihydroorotase)
- Impdh1 (inosine monophosphate dehydrogenase 1)
- Gart (phosphoribosylglycinamide formyltransferase)
- Tymp (thymidine phosphorylase)
- Urad (ureidoimidazoline (2-oxo-4-hydroxy-4-carboxy-5) decarboxylase)
- Dguok (deoxyguanosine kinase)
- Nt5c2 (5'-nucleotidase, cytosolic II)
- Nt5e (5' nucleotidase, ecto)
- Ppat (phosphoribosyl pyrophosphate amidotransferase)
- Pnp (purine-nucleoside phosphorylase)
- Uck2 (uridine-cytidine kinase 2)
- Prps1l1 (phosphoribosyl pyrophosphate synthetase 1-like 1)
- Ampd1 (adenosine monophosphate deaminase 1)
- Prps1 (phosphoribosyl pyrophosphate synthetase 1)
- Rrm2 (ribonucleotide reductase M2)
- Entpd8 (ectonucleoside triphosphate diphosphohydrolase 8)
- Rrm1 (ribonucleotide reductase M1)
- Dut (deoxyuridine triphosphatase)
- Dpys (dihydropyrimidinase)
- Ak1 (adenylate kinase 1)
- Dctd (dCMP deaminase)
- Atic (5-aminoimidazole-4-carboxamide ribonucleotide formyltransferase/IMP cyclohydrolase)
- Ak2 (adenylate kinase 2)
- Pfas (phosphoribosylformylglycinamidine synthase (FGAR amidotransferase))
- Gda (guanine deaminase)
- Dnph1 (2'-deoxynucleoside 5'-phosphate N-hydrolase 1)
- Dpyd (dihydropyrimidine dehydrogenase)
- Cda (cytidine deaminase)
- Prps2 (phosphoribosyl pyrophosphate synthetase 2)
- Gmpr (guanosine monophosphate reductase)
- Dck (deoxycytidine kinase)
- Uckl1 (uridine-cytidine kinase 1-like 1)
- Nudt2 (nudix hydrolase 2)
- Impdh2 (inosine monophosphate dehydrogenase 2)
- Aprt (adenine phosphoribosyl transferase)
- Nt5c3 (5'-nucleotidase, cytosolic III)
- Adsl (adenylosuccinate lyase)
- Nme3 (NME/NM23 nucleoside diphosphate kinase 3)
- Rfk (riboflavin kinase)
- Nt5m (5',3'-nucleotidase, mitochondrial)
